# NME2

Organism: Homo sapiens
Source: Enrichr library BioPlex 2017
Set type: proteins that physically interact with the named protein or belong to its complex
Resource: http://bioplex.hms.harvard.edu/

Genes (13):
APP, CCNG2, CFB, DAO, FGB, LRG1, MAPT, NME3, NPC2, SLC48A1, SMOC1, TRABD, WWOX
